Organism: Homo sapiens
Source: ChEA3 tissue library, prostate
Content: genes co-expressed with the factor in samples of this tissue

Co-expressed genes (300):
ZNF805, ZNF772, ZNF845, ZNF525, ZNF17, ZNF808, RP11-255H23.2, ZNF254, RBM12B, ZNF264, TAOK1, ZNF343, ZNF256, ZNF717, ZNF573, TRPM7, ZNF28, ZFP30, PHLPP2, ZNF253, TTC21B, ZNF606, H2BC15, ZNF749, RBM12,
MDM2, NEK4, LIN7C, ZNF708, ZNF776, ZNF260, ZNF780B, CEP192, USP37, ZNF91, RLIM, SLC9A7, ZNF549, ZNF229, ZNF792, DIAPH2, ZNF451, ZNF484, ATP11B, ZNF544, RAPGEF6, ZNF551, ZNF417, ZNF124, BRWD1,
ZNF304, ZNF736, ZFAT, ARK2N, ZNF43, BIRC6, ZNF443, ZNF550, HELZ, ZNF45, ZNF816, ZKSCAN2, SPICE1, HAPSTR1, ESCO1, ZNF322, BLTP3B, GNL3L, ZNF586, ZNF490, NDUFS1, ZNF616, EXPH5, ZNF701, ZNF799,
MGA, PLEKHM3, KLHL11, LRBA, ZNF737, ZNF680, ACOX1, CTD-2331H12.8, TIRAP, ZNF148, DIP2B, TRIP11, PARG, ZNF780A, PRDM10, ZNF518A, ZNF675, METTL21AP1, CTD-3138B18.4, ARID2, EFCAB11, ZNF627, ERCC6L2, TASP1, ZNF850,
SHLD2, LRRC37A16P, ERCC6, SCAI, NCOA2, ZNF880, GTF2IP12, CTDSPL2, TULP4, RP11-611O2.3, DDX6, RANBP2, WDFY3, LRRC37A15P, ZNF112, CEP295, ZNF137P, DHX8, VCPIP1, UBR5, SPOPL, ZNF614, ZNF141, MTRNR2L4, OSBPL8,
ZNF100, ZNF181, ZNF221, H1-4, NSFP1, EAF1, ALG10B, ZNF420, FHIP1A, NBPF1, ACSM4, POLK, NAALADL2, CTC-527H23.1, UBR3, GDAP2, CENPCP1, ZNF286A, ZNF12, DYRK1A, H4C5, TTC5, DMXL2, ACVR2A, PIK3C2A,
MAP2K6, FRYL, H2BC10, H2BC6, CREB1, PUS7L, POMK, ZNF134, NSD1, DCTN5, USF3, RP4-620E11.4, LCORL, MLEC, IQCH, ADGRV1, DYNC2H1, SLX4IP, STX17, ACP4, TMF1, C16orf46, GABPB1, FZD3, ZNF320,
ANKEF1, RMND5A, ZNF197, ZBTB44, ZNF426, GIGYF2, AFG2A, CSNK1G1, ZMYM4, ZNF568, ZNF610, NSUN3, SGMS1, MRE11, ZNF724, ZNF714, ZNF813, H2BC5, PDXDC2P, SEPTIN14P19, NAA25, THUMPD1, ZNF782, NUFIP2, ZNF462,
ZNF460, ZNF132, ZNF836, DNAH14, MAFA, ZNF518B, ZNF678, CTD-2583A14.10, RBAK, SYAP1, SLC2A3P4, TAF1, PPP6R3, ATP1B1P1, RCL1, PARGP1, MIER3, SIGLEC11, ALMS1, ZNF81, STK4, REST, H2BC12L, SUDS3, ZSCAN23,
ZNF174, WRN, MAPKAPK5, ZBED6, ZNF14, RNF169, GUSBP1, ZNF773, CUL5, CRNKL1, H2BC4, MTRNR2L1, LCOR, EPB41L5, PCSK6, APPL1, PCDHGB1, ZNF615, TBL1XR1, CLCN3, ZNF41, SMCHD1, FAM182B, TMEM33, LRRC37B,
FAM91A1, PIGN, CEP350, ALG10, HYCC2, PRDM15, ZNF252P, ZSCAN2, TOR1AIP2, CLASP2, RP11-346M5.1, TET1, TEX12, ZNF441, LINC00680, AC011330.5, ZNF584, RC3H1, ACTG1P3, ANAPC1, RP11-1275J23.3, SLC30A5, ZNF429, SNTB2, ZNF548,
MRPL42, RP11-451F14.1, ZNF969P, PLCG2, EIF2AK3, DPY19L4, SLC35F5, ZNF639, IRGQ, HERC1, DENND6A, SUZ12P1, EIF4B, ACVR2B, NPAT, ZNF829, ATG2B, PRR14L, TAF9BP1, RP1-34B20.21, UBE4A, SMAD5, CERS6, SUGT1, HOMER2

Transcription factor: ZNF543 (zinc finger protein 543)
